Organism: Homo sapiens
Source: TransmiR v3, ChIP-seq

Level 1: binding at a predicted promoter (168):
hsa-mir-6074, hsa-mir-3190, hsa-mir-4498, hsa-mir-586, hsa-mir-6829, hsa-mir-328, hsa-mir-4701, hsa-mir-5681a, hsa-mir-4745, hsa-mir-1293, hsa-mir-7152, hsa-mir-4435-2, hsa-mir-659, hsa-mir-5191, hsa-mir-621, hsa-mir-6799, hsa-mir-3679, hsa-mir-6501, hsa-mir-3606, hsa-mir-153-2, hsa-mir-5002, hsa-mir-3650, hsa-mir-3164, hsa-mir-1305, hsa-mir-7973-2,
hsa-mir-595, hsa-mir-4329, hsa-mir-6083, hsa-mir-548j, hsa-mir-141, hsa-mir-4418, hsa-mir-3621, hsa-mir-548o, hsa-mir-4296, hsa-mir-4715, hsa-mir-33a, hsa-mir-554, hsa-mir-6863, hsa-mir-4668, hsa-mir-1908, hsa-mir-372, hsa-mir-6886, hsa-mir-6772, hsa-mir-5087, hsa-mir-4302, hsa-mir-6077, hsa-mir-181b-2, hsa-mir-661, hsa-let-7g, hsa-mir-197,
hsa-mir-378d-2, hsa-mir-7702, hsa-mir-3162, hsa-mir-4259, hsa-mir-629, hsa-mir-9903, hsa-mir-4465, hsa-mir-1301, hsa-mir-557, hsa-mir-5693, hsa-mir-649, hsa-mir-1288, hsa-mir-101-2, hsa-mir-4270, hsa-mir-10392, hsa-mir-4650-2, hsa-mir-1910, hsa-mir-6875, hsa-mir-5009, hsa-mir-4796, hsa-mir-3940, hsa-mir-648, hsa-mir-466, hsa-mir-4695, hsa-mir-1182,
hsa-mir-371a, hsa-mir-8067, hsa-mir-1291, hsa-mir-4682, hsa-mir-3609, hsa-mir-9902-2, hsa-mir-580, hsa-mir-12121, hsa-mir-373, hsa-mir-422a, hsa-mir-4767, hsa-mir-3672, hsa-mir-6529, hsa-mir-6738, hsa-mir-3143, hsa-mir-3649, hsa-mir-6730, hsa-mir-335, hsa-mir-3929, hsa-mir-9-3, hsa-mir-5094, hsa-mir-3927, hsa-mir-8063, hsa-mir-4693, hsa-mir-4451,
hsa-mir-4256, hsa-mir-3648-2, hsa-mir-5188, hsa-mir-1284, hsa-mir-7973-1, hsa-mir-8059, hsa-mir-30d, hsa-mir-10398, hsa-mir-8079, hsa-mir-4423, hsa-mir-1231, hsa-mir-761, hsa-mir-486-2, hsa-mir-6729, hsa-mir-1245a, hsa-mir-3188, hsa-mir-4776-2, hsa-mir-140, hsa-mir-30b, hsa-mir-6808, hsa-mir-1290, hsa-mir-5689, hsa-mir-3183, hsa-mir-587, hsa-mir-3688-2,
hsa-mir-10523, hsa-mir-4744, hsa-mir-32, hsa-mir-12136, hsa-mir-135b, hsa-mir-28, hsa-mir-548v, hsa-mir-10396a, hsa-mir-8086, hsa-mir-6499, hsa-mir-4708, hsa-mir-4737, hsa-mir-4430, hsa-mir-3155a, hsa-mir-6756, hsa-mir-1843, hsa-mir-3198-2, hsa-mir-3126, hsa-mir-944, hsa-mir-4775, hsa-mir-26b, hsa-mir-548aj-1, hsa-mir-181a-2, hsa-mir-548ao, hsa-mir-3688-1,
hsa-mir-1269a, hsa-mir-4463, hsa-mir-148a, hsa-mir-4479, hsa-mir-4530, hsa-mir-4690, hsa-mir-3145, hsa-mir-200c, hsa-mir-9898, hsa-mir-10393, hsa-mir-1263, hsa-mir-9902-1, hsa-mir-3140, hsa-mir-568, hsa-mir-548d-2, hsa-mir-3622a, hsa-mir-12133, hsa-mir-151a

Level 2: binding at a promoter supported by high-throughput data (66):
- hsa-mir-3064
- hsa-mir-4522
- hsa-mir-548ah
- hsa-mir-4421
- hsa-mir-193a
- hsa-mir-4304
- hsa-mir-1248
- hsa-mir-6732
- hsa-mir-6749
- hsa-mir-365b
- hsa-mir-3912
- hsa-mir-658
- hsa-mir-454
- hsa-mir-1304
- hsa-mir-6816
- hsa-mir-6500
- hsa-mir-3614
- hsa-mir-675
- hsa-mir-6750
- hsa-mir-23a
- hsa-mir-937
- hsa-mir-5047
- hsa-mir-1343
- hsa-mir-6766
- hsa-mir-1244-1
- hsa-mir-3690-1
- hsa-mir-3605
- hsa-mir-1233-1
- hsa-mir-4511
- hsa-mir-1233-2
- hsa-mir-4485
- hsa-mir-4725
- hsa-mir-6894
- hsa-mir-31
- hsa-mir-2116
- hsa-mir-614
- hsa-mir-7705
- hsa-mir-5695
- hsa-mir-6819
- hsa-mir-636
- hsa-mir-107
- hsa-mir-6514
- hsa-mir-3153
- hsa-mir-1289-1
- hsa-mir-6827
- hsa-mir-630
- hsa-mir-647
- hsa-mir-6775
- hsa-mir-4797
- hsa-mir-590
- hsa-mir-637
- hsa-mir-612
- hsa-mir-6881
- hsa-mir-5692b
- hsa-mir-571
- hsa-mir-584
- hsa-mir-4260
- hsa-mir-6835
- hsa-mir-6895
- hsa-mir-27a
- hsa-mir-301a
- hsa-mir-1914
- hsa-mir-6515
- hsa-mir-4450
- hsa-mir-24-2
- hsa-mir-4512

Transcription factor: DLX5 (distal-less homeobox 5)
